Organism: Homo sapiens
Source: Harmonizome dataset HMDB Metabolites of Enzymes
Set type: metabolite
Association: protein-metabolite associations by manual literature curation
Measurement: association by literature curation

Genes (80):
PIGM, PIGX, PIGB, PLCXD1, PIGN, PIGQ, PLA1A, PLCD4, PIGY, PLSCR3, PIK3CD, PLCB2, PLCXD2, ATP10D, PLCB4, PIGO, PLCD1, INPP5D, PIK3CA, PISD, PTDSS2, PLCB3, CAVIN2, PLSCR4, PLCH2,
PITPNC1, PLCD3, PIGL, PIGH, PTEN, PITPNM3, PIGU, INPPL1, PREX1, PITPNB, PIK3CB, PIGW, ATP8A1, PLSCR2, ATP8A2, PIGT, PLCE1, ATP10B, ATP11C, PLCZ1, PIGZ, PLCG1, PIGC, PLTP, ATP11B,
PLCG2, PIK3CG, PLCB1, PIP4P1, PITPNM1, PIGA, ATP10A, ATP8B4, PIGF, PITPNA, ATP11A, PLSCR5, PLCH1, ATP9A, PITPNM2, PTDSS1, PIP4P2, ACAP1, PLEKHA8, TPTE2, ATP8B3, PIGV, ASAP1, PIK3C3, PIGG,
PLCXD3, ATP8B1, PLSCR1, PIGS, ATP8B2

Gene list: PIP2(20:3(8Z,11Z,14Z)/18:1(11Z))
Link: http://www.hmdb.ca/metabolites/HMDB10129
